Curated Gene Ontology annotations of one organism
Evidence codes: ISS sequence or structural similarity

NADH dehydrogenase (ubiquinone) activity (molecular function, GO:0008137)
- MT-ND4L (NADH-ubiquinone oxidoreductase chain 4L): enables, ISS

mitochondrial inner membrane (cellular component, GO:0005743)
- MT-CYB (Cytochrome b): located in, ISS
- MT-ND4L: located in, ISS

respiratory chain complex I (cellular component, GO:0045271)
- MT-ND4L: part of, ISS

Organism: Lagenorhynchus albirostris
